Organism: Schizosaccharomyces pombe
Source: PomBase single-locus phenotype annotations

Genes whose perturbation gives this phenotype (3):
- kin1 (MARK/PAR-1 kinase Kin1): kin1delta (deletion, microscopy) PMID:20624220
- clc1 (clathrin light chain Clc1): clc1delta (deletion, microscopy) PMID:23977061
- apm1 (AP-1 complex subunit mu): apm1delta (deletion, cell growth assay) PMID:15047861

Further genes annotated to more specific terms (30):
apl4, atm1, bgs1, ccr1, cdc42, end4, erp2, gga22, gos1, gyp1, hus5, lam2, lsg1, mub1, myo52, npr2, npr3, pep12, pmk1, ptc4, ric1, ryh1, sde2, sft2, sst2,
vam6, vps11, vps33, vps45, ypt7

Phenotype: small vacuoles present in increased numbers
A cell phenotype in which a cell contains more, but smaller, vacuoles than normal.
Identifier: FYPO:0002258
Synonyms: small vacuoles present in greater numbers; vacuoles present in increased numbers, with decreased vacuole size
Parent terms: is a small vacuoles; is a vacuoles present in increased numbers
Child terms with annotated genes: small vacuoles present in increased numbers during vegetative growth (22); small vacuoles present in increased numbers during nitrogen starvation (2); small vacuoles present in increased numbers during stationary phase (1); small vacuoles present in increased numbers during cellular hypotonic response (7)
